RFXANK (Homo sapiens): relations recorded in curated interaction databases

RFXANK interacts with ABCF3 (BioGRID) [PMID 33961781]; ACTR6 (IntAct) [PMID 17353931]; ANKHD1 (BioGRID) [PMID 33961781]; ANKLE2 (BioGRID) [PMID 33961781]; ANKS1A (BioGRID) [PMID 33961781]; APAF1 (BioGRID) [PMID 33961781]; ARAP3 (BioGRID) [PMID 33961781]; ARHGEF1 (BioGRID) [PMID 33961781]; ARHGEF10 (BioGRID) [PMID 33961781]; ARHGEF11 (IntAct/BioGRID) [PMID 25752541]; AURKA (BioGRID) [PMID 32989298]; BAG6 (IntAct/BioGRID) [PMID 25752541]; BANP (BioGRID) [PMID 33961781]; BLTP3A (BioGRID) [PMID 25752541]; BLTP3B (IntAct) [PMID 25752541]; BPTF (IntAct/BioGRID) [PMID 28514442, 33961781]; BRAT1 (BioGRID) [PMID 33961781]; BRCA2 (IntAct/BioGRID) [PMID 28514442]; BSG (IntAct/BioGRID) [PMID 17353931]; BTLA (BioGRID) [PMID 33961781]; C5orf34 (IntAct/BioGRID) [PMID 28514442]; CASP2 (BioGRID) [PMID 29362422]; CCDC8 (IntAct) [PMID 25752541]; CDK11B (BioGRID) [PMID 33961781]; CEP97 (BioGRID) [PMID 33961781].
RFXANK interacts with CHTF18 (BioGRID) [PMID 33961781]; CIITA (BioGRID/HPRD) [PMID 11003667, 11463838]; COASY (BioGRID) [PMID 33961781]; DCTN1 (IntAct/BioGRID) [PMID 17353931]; DDA1 (BioGRID) [PMID 33961781]; DDOST (IntAct/BioGRID) [PMID 17353931]; DHFR (BioGRID) [PMID 33961781]; DIS3 (BioGRID) [PMID 33961781]; DNAAF5 (BioGRID) [PMID 33961781]; DSCC1 (BioGRID) [PMID 33961781]; DVL2 (BioGRID) [PMID 33961781]; EHMT2 (BioGRID) [PMID 33961781]; EIF2AK2 (BioGRID) [PMID 33961781]; ESRP2 (BioGRID) [PMID 33961781]; FAM83D (BioGRID) [PMID 33961781]; FANCA (BioGRID) [PMID 33961781]; FBXO7 (BioGRID) [PMID 33961781]; FIGNL1 (IntAct/BioGRID) [PMID 28514442]; FMO2 (BioGRID) [PMID 22242598]; FOXK1 (BioGRID) [PMID 33961781]; FOXK2 (BioGRID) [PMID 33961781]; FOXP4 (BioGRID) [PMID 33961781]; GTF2I (BioGRID) [PMID 33961781]; H3C1 (BioGRID) [PMID 36089195]; H3C10 (BioGRID) [PMID 36089195].
RFXANK interacts with H3C11 (BioGRID) [PMID 36089195]; H3C12 (BioGRID) [PMID 36089195]; H3C2 (BioGRID) [PMID 36089195]; H3C3 (BioGRID) [PMID 36089195]; H3C4 (BioGRID) [PMID 36089195]; H3C6 (BioGRID) [PMID 36089195]; H3C7 (BioGRID) [PMID 36089195]; H3C8 (BioGRID) [PMID 36089195]; H4C1 (BioGRID) [PMID 30804502]; H4C11 (BioGRID) [PMID 30804502]; H4C12 (BioGRID) [PMID 30804502]; H4C13 (BioGRID) [PMID 30804502]; H4C14 (BioGRID) [PMID 30804502]; H4C15 (BioGRID) [PMID 30804502]; H4C16 (BioGRID) [PMID 30804502]; H4C2 (BioGRID) [PMID 30804502]; H4C3 (BioGRID) [PMID 30804502]; H4C4 (BioGRID) [PMID 30804502]; H4C5 (BioGRID) [PMID 30804502]; H4C6 (BioGRID) [PMID 30804502]; H4C8 (BioGRID) [PMID 30804502]; H4C9 (BioGRID) [PMID 30804502]; HAUS5 (IntAct/BioGRID) [PMID 28514442, 33961781]; HDAC4 (BioGRID/HPRD) [PMID 15964851, 22649097]; HDAC5 (BioGRID/HPRD) [PMID 15964851].
RFXANK interacts with HDAC9 (BioGRID) [PMID 15964851]; HDLBP (BioGRID) [PMID 33961781]; HNF4A (IntAct/BioGRID) [PMID 35140242]; HNRNPM (IntAct/BioGRID) [PMID 17353931]; HOOK1 (BioGRID) [PMID 33961781]; HTT (BioGRID) [PMID 25752541]; HUWE1 (IntAct/BioGRID) [PMID 25752541]; IQGAP3 (BioGRID) [PMID 33961781]; IRF2BP1 (BioGRID) [PMID 33961781]; KIFBP (BioGRID) [PMID 33961781]; KLK15 (BioGRID) [PMID 33961781]; KNL1 (BioGRID) [PMID 33961781]; KNTC1 (BioGRID) [PMID 33961781]; LMNA (IntAct/BioGRID) [PMID 25752541]; LMNB2 (IntAct/BioGRID) [PMID 25752541]; MAPK8 (BioGRID) [PMID 33961781]; MAPRE2 (BioGRID) [PMID 33961781]; MOV10 (BioGRID) [PMID 22658674]; MTCL2 (IntAct/BioGRID) [PMID 25752541]; MTO1 (BioGRID) [PMID 33961781]; N4BP2L2 (IntAct/BioGRID) [PMID 28514442, 33961781]; NAB2 (BioGRID) [PMID 33961781]; NACC2 (BioGRID) [PMID 33961781]; NCAPD2 (BioGRID) [PMID 33961781]; NCDN (BioGRID) [PMID 33961781].
RFXANK interacts with NFIX (IntAct/BioGRID) [PMID 35140242]; NFKB2 (BioGRID) [PMID 33961781]; NFKBIL1 (IntAct/BioGRID) [PMID 17353931]; NFYC (IntAct/BioGRID) [PMID 35140242]; NLRP2 (BioGRID) [PMID 33961781]; NPAS1 (BioGRID) [PMID 33961781]; NPRL3 (BioGRID) [PMID 33961781]; NUF2 (BioGRID) [PMID 33961781]; NXF1 (BioGRID) [PMID 22658674]; ODAD2 (BioGRID) [PMID 33961781]; OXSR1 (BioGRID) [PMID 33961781]; PAPOLG (BioGRID) [PMID 33961781]; PDXDC1 (BioGRID) [PMID 33961781]; PER1 (BioGRID) [PMID 33961781]; PHB2 (IntAct/BioGRID) [PMID 25752541]; PHLDA3 (IntAct) [PMID 17353931]; PKLR (BioGRID) [PMID 33961781]; PLEKHH3 (BioGRID) [PMID 33961781]; PMS1 (BioGRID) [PMID 33961781]; POGK (BioGRID) [PMID 33961781]; POLD1 (BioGRID) [PMID 33961781]; POLE (BioGRID) [PMID 33961781]; PPIP5K1 (BioGRID) [PMID 33961781]; PRIM1 (BioGRID) [PMID 33961781]; PRIM2 (BioGRID) [PMID 33961781].
RFXANK interacts with PRPF6 (BioGRID) [PMID 33961781]; PRR14L (BioGRID) [PMID 33961781]; PTCD3 (IntAct/BioGRID) [PMID 17353931]; QRICH1 (BioGRID) [PMID 33961781]; RAB5IF (IntAct/BioGRID) [PMID 17353931]; RAD17 (BioGRID) [PMID 33961781]; RAD50 (BioGRID) [PMID 33961781]; RAF1 (IntAct/BioGRID/HPRD) [PMID 10329666, 33961781, 37045861]; RECQL4 (BioGRID) [PMID 33961781]; RFC3 (BioGRID) [PMID 33961781]; RFX5 (IntAct/BioGRID/HPRD) [PMID 10825209, 10938133, 15964851, 20211142, 22649097, 25752541 and 2 more]; RFX7 (IntAct/BioGRID) [PMID 25752541, 31864703, 33961781]; RFXAP (IntAct/BioGRID/HPRD) [PMID 10825209, 10938133, 11463838, 25752541, 33961781]; RGL3 (BioGRID) [PMID 33961781]; RGPD5 (BioGRID) [PMID 33961781]; RGPD6 (BioGRID) [PMID 33961781]; RIN1 (BioGRID) [PMID 33961781]; RLIM (BioGRID) [PMID 33961781]; RPRD1A (BioGRID) [PMID 33961781]; RPS6KA4 (BioGRID) [PMID 33961781]; RTEL1 (BioGRID) [PMID 33961781]; SAMD1 (BioGRID) [PMID 33961781]; SETX (BioGRID) [PMID 33961781]; SHMT2 (BioGRID) [PMID 22658674]; SLC6A4 (IntAct) [PMID 25752541].
RFXANK interacts with SMARCA1 (IntAct/BioGRID) [PMID 28514442]; SMC2 (BioGRID) [PMID 33961781]; SMC4 (BioGRID) [PMID 33961781]; SMC5 (BioGRID) [PMID 33961781]; SMG8 (BioGRID) [PMID 33961781]; SNX3 (BioGRID) [PMID 33961781]; SSH3 (BioGRID) [PMID 33961781]; STXBP4 (BioGRID) [PMID 33961781]; SYMPK (BioGRID) [PMID 33961781]; TBC1D2B (BioGRID) [PMID 33961781]; TBR1 (IntAct) [PMID 17353931]; TCF7L2 (BioGRID) [PMID 33961781]; THBS1 (BioGRID) [PMID 33961781]; TONSL (BioGRID) [PMID 33961781]; TRIM28 (IntAct/BioGRID) [PMID 25752541]; TRIP12 (BioGRID) [PMID 33961781]; TTF2 (BioGRID) [PMID 33961781]; UBL4A (IntAct/BioGRID) [PMID 25752541]; UCKL1 (BioGRID) [PMID 33961781]; USP19 (BioGRID) [PMID 33961781]; VCPIP1 (BioGRID) [PMID 33961781]; VPS41 (BioGRID) [PMID 33961781]; ZNG1A (BioGRID) [PMID 33961781].
RFXANK is in a complex with RFX5 (IntAct/CORUM) [PMID 14681455, 20637319, 20732328]; RFXAP (IntAct/CORUM) [PMID 14681455, 20637319, 20732328].